Organism: Xenopus tropicalis
Source: Alliance of Genome Resources disease annotations
Evidence codes: IEA electronic annotation

Associated genes (1):
- pcdh19 (protocadherin 19): implicated via orthology, IEA based on PCDH19 (Hsa)

Disease: developmental and epileptic encephalopathy 9
A developmental and epileptic encephalopathy characterized by seizure onset in infancy and mild to severe intellectual impairment in females that has material basis in heterozygous mutation in the gene encoding protocadherin-19 (PCDH19) on chromosome Xq22.
Identifier: DOID:0060848
Synonyms: convulsive disorder and mental retardation; DEE9; early infantile epileptic encephalopathy 9; early infantile female-limited epilecptic encephalopathy; EFMR; EIEE9
Parent terms: is a X-linked dominant disease; is a developmental and epileptic encephalopathy; is a intellectual disability
